Organism: Caenorhabditis elegans
Source: WormEnrichr library Coexpression Predicted GO Biological Process 2018
Set type: genes predicted for the term from their co-expression with genes already linked to it

Genes (99):
snpn-1 par-5 hsf-1 nish-1 mbk-2 wdr-20 ooc-3 rab-6.1 ric-7 ccz-1 meg-2 taf-11.3 meg-1 his-74 mpk-1 ced-2 hxk-1 blos-1 cpsf-4 rnf-5 sqv-5 T03F1.12 mex-5 ccnk-1 bath-44
tiar-1 ztf-8 zipt-11 gon-14 atx-3 rnp-1 tbc-20 C04B4.2 ctns-1 fsn-1 nyn-2 T13F2.2 nfyb-1 sqv-3 lsm-8 dhfr-1 tdc-1 mrg-1 lat-1 pos-1 pal-1 sup-17 air-1 num-1 C33A11.2
sel-5 twk-23 hpr-9 let-70 C36A4.4 pgm-3 swah-1 rpn-7 abi-1 Y57G11C.33 sip-1 zyg-11 pfn-1 hpr-17 cfap-20 pyk-1 gld-3 E02A10.3 sao-1 tdpt-1 nos-1 brc-2 spn-4 dvc-1 zipt-7.1
plin-1 spr-2 srdf-3 mex-6 cki-2 fath-1 blos-4 puf-6 spe-39 oma-2 nse-1 exos-2 prx-14 drap-1 sqv-7 pas-6 cyb-2.1 lst-4 rpt-1 ubc-13 bath-41 mif-3 pie-1 daf-18

Gene set: endosome to lysosome transport (GO:0008333)
